Organism: Xenopus laevis
Source: Alliance of Genome Resources disease annotations
Evidence codes: IEA electronic annotation

Associated genes (127):
- atp6v1c1.L (ATPase, H+ transporting, lysosomal 42kDa, V1 subunit C1 L homeolog): marker via orthology, IEA based on ATP6V1C1 (Hsa)
- tet2.L (tet methylcytosine dioxygenase 2 L homeolog): marker via orthology, IEA based on TET2 (Hsa)
- atm.L (ATM serine/threonine kinase L homeolog): marker via orthology, IEA based on ATM (Hsa)
- fat1.S (FAT atypical cadherin 1 S homeolog): implicated via orthology, IEA based on FAT1 (Hsa)
- fosl2.L (FOS-like antigen 2 L homeolog): marker via orthology, IEA based on FOSL2 (Hsa)
- birc5l.L (baculoviral IAP repeat-containing 5 like L homeolog): marker via orthology, IEA based on BIRC5 (Hsa)
- gstm1.S (glutathione S-transferase mu 1 S homeolog): implicated via orthology, IEA based on GSTM1 (Hsa)
- abl1.L (ABL proto-oncogene 1, non-receptor tyrosine kinase L homeolog): implicated via orthology, IEA based on ABL1 (Hsa)
- ttr.S (transthyretin S homeolog): marker via orthology, IEA based on TTR (Hsa)
- plcg1.S (phospholipase C gamma 1 S homeolog): marker via orthology, IEA based on PLCG1 (Hsa)
- cbx2.L (chromobox 2 L homeolog): marker via orthology, IEA based on CBX2 (Hsa)
- barhl2.S (BarH like homeobox 2 S homeolog): marker via orthology, IEA based on BARHL2 (Hsa)
- erbb4.L (erb-b2 receptor tyrosine kinase 4 L homeolog): marker via orthology, IEA based on ERBB4 (Hsa)
- il13ra2.S (interleukin 13 receptor subunit alpha 2 S homeolog): marker via orthology, IEA based on IL13RA2 (Hsa)
- egfr.S (epidermal growth factor receptor S homeolog): marker via orthology, IEA based on EGFR (Hsa)
- skp2.L (S-phase kinase-associated protein 2, E3 ubiquitin protein ligase L homeolog): marker via orthology, IEA based on SKP2 (Hsa)
- barhl2.L (BarH like homeobox 2 L homeolog): marker via orthology, IEA based on BARHL2 (Hsa)
- gsk3b.S (glycogen synthase kinase 3 beta S homeolog): implicated via orthology, IEA based on GSK3B (Hsa)
- met.L (MET proto-oncogene, receptor tyrosine kinase L homeolog): marker via orthology, IEA based on MET (Hsa)
- kmt2d.S (lysine methyltransferase 2D S homeolog): marker via orthology, IEA based on KMT2D (Hsa)
- fgfr3.L (fibroblast growth factor receptor 3 (achondroplasia, thanatophoric dwarfism) L homeolog): implicated via orthology, IEA based on FGFR3 (Hsa)
- ada.2.S (adenosine deaminase, gene 2 S homeolog): marker via orthology, IEA based on ADA (Hsa)
- cyp24a1.L (cytochrome P450 family 24 subfamily A member 1 L homeolog): implicated via orthology, IEA based on CYP24A1 (Hsa)
- arpc1b.S (actin related protein 2/3 complex subunit 1B S homeolog): marker via orthology, IEA based on ARPC1B (Hsa)
- birc2.S (baculoviral IAP repeat containing 2 S homeolog): marker via orthology, IEA based on BIRC2 (Hsa)
- tp53.S (tumor protein p53 S homeolog): implicated via orthology, IEA based on TP53 (Hsa)
- erbb2.S (erb-b2 receptor tyrosine kinase 2 S homeolog): marker via orthology, IEA based on ERBB2 (Hsa)
- agap2.S (ArfGAP with GTPase domain, ankyrin repeat and PH domain 2 S homeolog): marker via orthology, IEA based on AGAP2 (Hsa)
- fat1.L (FAT atypical cadherin 1 L homeolog): implicated via orthology, IEA based on FAT1 (Hsa)
- cdc73.S (cell division cycle 73 S homeolog): marker via orthology, IEA based on CDC73 (Hsa)
- aldh1a1.L (aldehyde dehydrogenase 1 family member A1 L homeolog): marker via orthology, IEA based on ALDH1A1 (Hsa)
- rela.S (RELA proto-oncogene, NF-kB subunit S homeolog): marker via orthology, IEA based on RELA (Hsa)
- fosl2.S (FOS-like antigen 2 S homeolog): marker via orthology, IEA based on FOSL2 (Hsa)
- ccr2.L (chemokine (C-C motif) receptor 2 L homeolog): implicated via orthology, IEA based on CCR2 (Hsa)
- birc5l.S (baculoviral IAP repeat-containing 5 like S homeolog): marker via orthology, IEA based on BIRC5 (Hsa)
- cdc73.L (cell division cycle 73 L homeolog): marker via orthology, IEA based on CDC73 (Hsa)
- il10.S (interleukin 10 S homeolog): implicated via orthology, IEA based on IL10 (Hsa)
- il10.L (interleukin 10 L homeolog): implicated via orthology, IEA based on IL10 (Hsa)
- ddr2.L (discoidin domain receptor tyrosine kinase 2 L homeolog): implicated via orthology, IEA based on DDR2 (Hsa)
- calr.S (calreticulin homeolog S): marker via orthology, IEA based on CALR (Hsa)
- ptpn13.L (protein tyrosine phosphatase non-receptor type 13 L homeolog): marker via orthology, IEA based on PTPN13 (Hsa)
- gsk3b.L (glycogen synthase kinase 3 beta L homeolog): implicated via orthology, IEA based on GSK3B (Hsa)
- cyp1a1.L (cytochrome P450 family 1 subfamily A member 1 L homeolog): implicated via orthology, IEA based on CYP1A1 (Hsa)
- tet2.S (tet methylcytosine dioxygenase 2 S homeolog): marker via orthology, IEA based on TET2 (Hsa)
- wnt11.L (Wnt family member 11 L homeolog): implicated via orthology, IEA based on WNT11 (Hsa)
- fgfr3.S (fibroblast growth factor receptor 3 (achondroplasia, thanatophoric dwarfism) S homeolog): implicated via orthology, IEA based on FGFR3 (Hsa)
- prdx2.L (peroxiredoxin 2 L homeolog): marker via orthology, IEA based on PRDX2 (Hsa)
- naip.2.L (NLR family apoptosis inhibitory protein gene 2 L homeolog): marker via orthology, IEA based on NAIP (Hsa)
- axin1.L (axin 1 L homeolog): marker via orthology, IEA based on AXIN1 (Hsa)
- tp53.L (tumor protein p53 L homeolog): implicated via orthology, IEA based on TP53 (Hsa)
- cyp24a1.S (cytochrome P450 family 24 subfamily A member 1 S homeolog): implicated via orthology, IEA based on CYP24A1 (Hsa)
- axin1.S (axin 1 S homeolog): marker via orthology, IEA based on AXIN1 (Hsa)
- axin2l.L (axin 2 like L homeolog): marker via orthology, IEA based on AXIN2 (Hsa) | implicated via orthology, IEA based on AXIN2 (Hsa)
- ddr2l.S (discoidin domain receptor tyrosine kinase 2 like S homeolog): implicated via orthology, IEA based on DDR2 (Hsa)
- junb.S (jun B proto-oncogene S homeolog): marker via orthology, IEA based on JUNB (Hsa)
- tert.L (telomerase reverse transcriptase L homeolog): implicated via orthology, IEA based on TERT (Hsa)
- jun.L (jun proto-oncogene L homeolog): marker via orthology, IEA based on JUN (Hsa)
- jun.S (jun proto-oncogene S homeolog): marker via orthology, IEA based on JUN (Hsa)
- brinp2.L (BMP/retinoic acid inducible neural specific 2 L homeolog): implicated via orthology, IEA based on BRINP2 (Hsa)
- cyp1a1.S (cytochrome P450 family 1 subfamily A member 1 S homeolog): implicated via orthology, IEA based on CYP1A1 (Hsa)
- cdkn1a.S (cyclin-dependent kinase inhibitor 1A S homeolog): marker via orthology, IEA based on CDKN1A (Hsa) | implicated via orthology, IEA based on CDKN1A (Hsa)
- serpine1.L (serpin peptidase inhibitor, clade E (nexin, plasminogen activator inhibitor type 1), member 1 L homeolog): marker via orthology, IEA based on SERPINE1 (Hsa)
- fgfr4.S (fibroblast growth factor receptor 4 S homeolog): implicated via orthology, IEA based on FGFR4 (Hsa)
- rela.L (RELA proto-oncogene, NF-kB subunit L homeolog): marker via orthology, IEA based on RELA (Hsa)
- calr.L (calreticulin homeolog L): marker via orthology, IEA based on CALR (Hsa)
- abl1.S (ABL proto-oncogene 1, non-receptor tyrosine kinase S homeolog): implicated via orthology, IEA based on ABL1 (Hsa)
- arpc1b.L (actin related protein 2/3 complex subunit 1B L homeolog): marker via orthology, IEA based on ARPC1B (Hsa)
- il6.S (interleukin 6 S homeolog): marker via orthology, IEA based on IL6 (Hsa)
- serpine1.S (serpin peptidase inhibitor, clade E (nexin, plasminogen activator inhibitor type 1), member 1 S homeolog): marker via orthology, IEA based on SERPINE1 (Hsa)
- fgfr4.L (fibroblast growth factor receptor 4 L homeolog): implicated via orthology, IEA based on FGFR4 (Hsa)
- dock6.L (dedicator of cytokinesis 6 L homeolog): marker via orthology, IEA based on DOCK6 (Hsa)
- daxx.L (death-associated protein 6 L homeolog): implicated via orthology, IEA based on DAXX (Hsa)
- birc2.L (baculoviral IAP repeat containing 2 L homeolog): marker via orthology, IEA based on BIRC2 (Hsa)
- flt3.L (fms related tyrosine kinase 3 L homeolog): marker via orthology, IEA based on FLT3 (Hsa)
- agap2.L (ArfGAP with GTPase domain, ankyrin repeat and PH domain 2 L homeolog): marker via orthology, IEA based on AGAP2 (Hsa)
- erbb4.S (erb-b2 receptor tyrosine kinase 4 S homeolog): marker via orthology, IEA based on ERBB4 (Hsa)
- pten.S (phosphatase and tensin homolog S homeolog): marker via orthology, IEA based on PTEN (Hsa)
- mthfr.S (methylenetetrahydrofolate reductase (NAD(P)H) S homeolog): implicated via orthology, IEA based on MTHFR (Hsa)
- ddr1.S (discoidin domain receptor tyrosine kinase 1 S homeolog): marker via orthology, IEA based on DDR1 (Hsa)
- axin2l.S (axin 2 like S homeolog): implicated via orthology, IEA based on AXIN2 (Hsa) | marker via orthology, IEA based on AXIN2 (Hsa)
- il13ra2.L (interleukin 13 receptor subunit alpha 2 L homeolog): marker via orthology, IEA based on IL13RA2 (Hsa)
- slc7a5.L (solute carrier family 7 member 5 L homeolog): marker via orthology, IEA based on SLC7A5 (Hsa)
- ddr1.L (discoidin domain receptor tyrosine kinase 1 L homeolog): marker via orthology, IEA based on DDR1 (Hsa)
- rad21.S (RAD21 cohesin complex component S homeolog): marker via orthology, IEA based on RAD21 (Hsa)
- ccr2.S (chemokine (C-C motif) receptor 2 S homeolog): implicated via orthology, IEA based on CCR2 (Hsa)
- ezh2.L (enhancer of zeste 2 polycomb repressive complex 2 subunit L homeolog): marker via orthology, IEA based on EZH2 (Hsa) | implicated via orthology, IEA based on EZH2 (Hsa)
- met.S (MET proto-oncogene, receptor tyrosine kinase S homeolog): marker via orthology, IEA based on MET (Hsa)
- ttr.L (transthyretin L homeolog): marker via orthology, IEA based on TTR (Hsa)
- ada.L (adenosine deaminase L homeolog): marker via orthology, IEA based on ADA (Hsa)
- bhlhe41.S (basic helix-loop-helix family member e41 S homeolog): marker via orthology, IEA based on BHLHE41 (Hsa)
- mcph1.S (microcephalin 1 S homeolog): marker via orthology, IEA based on MCPH1 (Hsa)
- erbb2.L (erb-b2 receptor tyrosine kinase 2 L homeolog): marker via orthology, IEA based on ERBB2 (Hsa)
- ctnnd1.L (catenin delta 1 L homeolog): marker via orthology, IEA based on CTNND1 (Hsa)
- rad21.L (RAD21 cohesin complex component L homeolog): marker via orthology, IEA based on RAD21 (Hsa)
- cdkn1a.L (cyclin-dependent kinase inhibitor 1A L homeolog): implicated via orthology, IEA based on CDKN1A (Hsa) | marker via orthology, IEA based on CDKN1A (Hsa)
- ezh2.S (enhancer of zeste 2 polycomb repressive complex 2 subunit S homeolog): marker via orthology, IEA based on EZH2 (Hsa) | implicated via orthology, IEA based on EZH2 (Hsa)
- cdh1.L (cadherin 1, type 1 L homeolog): marker via orthology, IEA based on CDH1 (Hsa)
- clptm1l.S (CLPTM1-like S homeolog): implicated via orthology, IEA based on CLPTM1L (Hsa)
- mcph1.L (microcephalin 1 L homeolog): marker via orthology, IEA based on MCPH1 (Hsa)
- slc7a5.S (solute carrier family 7 member 5 S homeolog): marker via orthology, IEA based on SLC7A5 (Hsa)
- birc5.L (baculoviral IAP repeat containing 5 L homeolog): marker via orthology, IEA based on BIRC5 (Hsa)
- mthfr.L (methylenetetrahydrofolate reductase (NAD(P)H) L homeolog): implicated via orthology, IEA based on MTHFR (Hsa)
- flt3.S (fms related tyrosine kinase 3 S homeolog): marker via orthology, IEA based on FLT3 (Hsa)
- il6.L (interleukin 6 L homeolog): marker via orthology, IEA based on IL6 (Hsa)
- arid2.S (AT-rich interaction domain 2 S homeolog): marker via orthology, IEA based on ARID2 (Hsa)
- chaf1b.L (chromatin assembly factor 1 subunit B L homeolog): marker via orthology, IEA based on CHAF1B (Hsa)
- arid2.L (AT-rich interaction domain 2 L homeolog): marker via orthology, IEA based on ARID2 (Hsa)
- ddr2.S (discoidin domain receptor tyrosine kinase 2 S homeolog): implicated via orthology, IEA based on DDR2 (Hsa)
- sox2.L (SRY-box 2 L homeolog): marker via orthology, IEA based on SOX2 (Hsa)
- bhlhe41.L (basic helix-loop-helix family member e41 L homeolog): marker via orthology, IEA based on BHLHE41 (Hsa)
- wnt11.S (Wnt family member 11 S homeolog): implicated via orthology, IEA based on WNT11 (Hsa)
- kmt2d.L (lysine methyltransferase 2D L homeolog): marker via orthology, IEA based on KMT2D (Hsa)
- cyp2k4.4.L (cytochrome P450 family 2 subfamily k member 4 gene 4 L homeolog): implicated via orthology, IEA based on CYP2E1 (Hsa)
- egfr.L (epidermal growth factor receptor L homeolog): marker via orthology, IEA based on EGFR (Hsa)
- cdh1.S (cadherin 1, type 1 S homeolog): marker via orthology, IEA based on CDH1 (Hsa)
- brinp2.S (BMP/retinoic acid inducible neural specific 2 S homeolog): implicated via orthology, IEA based on BRINP2 (Hsa)
- atp6v1c1.S (ATPase, H+ transporting, lysosomal 42kDa, V1 subunit C1 S homeolog): marker via orthology, IEA based on ATP6V1C1 (Hsa)
- plcg1.L (phospholipase C gamma 1 L homeolog): marker via orthology, IEA based on PLCG1 (Hsa)
- cbx2.S (chromobox 2 S homeolog): marker via orthology, IEA based on CBX2 (Hsa)
- ptgis.L (prostaglandin I2 (prostacyclin) synthase L homeolog): marker via orthology, IEA based on PTGIS (Hsa)
- ada.S (adenosine deaminase S homeolog): marker via orthology, IEA based on ADA (Hsa)
- birc5.S (baculoviral IAP repeat containing 5 S homeolog): marker via orthology, IEA based on BIRC5 (Hsa)
- sox2.S (SRY-box 2 S homeolog): marker via orthology, IEA based on SOX2 (Hsa)
- junb.L (jun B proto-oncogene L homeolog): marker via orthology, IEA based on JUNB (Hsa)
- aldh1a1.S (aldehyde dehydrogenase 1 family member A1 S homeolog): marker via orthology, IEA based on ALDH1A1 (Hsa)
- gstp1.L (glutathione S-transferase pi 1 L homeolog): marker via orthology, IEA based on GSTP1 (Hsa)
- pten.L (phosphatase and tensin homolog L homeolog): marker via orthology, IEA based on PTEN (Hsa)

Disease: oral squamous cell carcinoma
An oral cavity cancer that has material basis in squamous cells.
Identifier: DOID:0050866
Synonyms: mouth squamous cell carcinoma; OSCC
Parent terms: is a oral cavity cancer; is a Aerodigestive Tract Squamous Cell Carcinoma
